Organism: Rattus norvegicus
Source: Gene Ontology annotations
Aspect: biological process
Evidence codes: IEA electronic annotation; IMP mutant phenotype; ISO sequence orthology; ISS sequence or structural similarity

Genes annotated directly (6):
- Akr1c3 (aldo-keto reductase family 1, member C3): involved in, ISO
- Bglap (bone gamma-carboxyglutamate protein): involved in, ISS; ISO
- Cmtm2a (CKLF-like MARVEL transmembrane domain containing 2A): acts upstream of or within, ISO
- Creb1 (cAMP responsive element binding protein 1): involved in, IEA; ISO
- Gprc6a (G protein-coupled receptor, class C, group 6, member A): involved in, ISS; IEA; ISO
- Prkg1 (protein kinase cGMP-dependent 1): involved in, IMP PMID:22429315

Further genes annotated to more specific terms (4):
Dkkl1, Fancd2os, Ggcx, Wnt4

GO term: regulation of testosterone biosynthetic process
Any process that modulates the frequency, rate or extent of testosterone biosynthetic process.
Identifier: GO:2000224
Parent terms: is a regulation of ketone biosynthetic process; is a regulation of steroid biosynthetic process
Regulates: regulates testosterone biosynthetic process
Child terms with annotated genes: negative regulation of testosterone biosynthetic process (4)
